Organism: Arabidopsis thaliana
Source: Gene Ontology annotations
Aspect: molecular function
Evidence codes: EXP inferred from experiment; IDA direct assay; IEA electronic annotation; IMP mutant phenotype; ISS sequence or structural similarity

Genes annotated directly (3):
- AT1G47845: enables, IEA
- HXK1: enables, IDA PMID:10402427; IDA PMID:17324236; EXP PMID:7610198; IEA
- HXK2: enables, IMP PMID:9014361; IEA

Genes annotated directly: enables, IEA; ISS (4):
ATHXK4 HKL1 HKL3 HXK3

Further genes annotated to more specific terms (8):
- AT1G06020 (pfkB-like carbohydrate kinase family protein)
- AT1G06030 (pfkB-like carbohydrate kinase family protein)
- AT1G50390 (pfkB-like carbohydrate kinase family protein)
- AT1G66430 (pfkB-like carbohydrate kinase family protein)
- AT2G31390 (pfkB-like carbohydrate kinase family protein)
- AT3G59480 (pfkB-like carbohydrate kinase family protein)
- AT4G10260 (pfkB-like carbohydrate kinase family protein)
- AT5G51830 (pfkB-like carbohydrate kinase family protein)

GO term: hexokinase activity
Catalysis of the reaction: ATP + D-hexose = ADP + D-hexose 6-phosphate.
Identifier: GO:0004396
Parent terms: is a phosphotransferase activity, alcohol group as acceptor; is a carbohydrate kinase activity
Child terms with annotated genes: glucokinase activity (7); fructokinase activity (15)
